Relations of Homo sapiens ABO in curated interaction databases, through Pathway Commons

ABO interacts with GRAMD2B (BioGRID) [PMID 25416956]; HECW2 (BioGRID) [PMID 24163370]; TMEM79 (BioGRID) [PMID 25416956].